# Periorbital fullness

Organism: Homo sapiens
Source: DisGeNET, all sources
Class: Finding

Score 0.1 to 0.3 (57):
AGTR2, CHD1, CLCN4, DLG3, DMD, ELN, ACSL4, FGF10, FGFR3, FGFR2, GDI1, HCFC1, HRAS, MECP2, NRAS, PAK3, PPP2CA, PEX19, RPS6KA3, SYP, TSPAN7, TRPS1, YY1, ZNF711, ZNF41,
PCGF2, USP9X, ARHGEF6, FRMPD4, ZEB2, MED12, GNE, MAB21L2, WDR4, MID2, IL1RAPL1, CNKSR2, IQSEC2, FTSJ1, RBMX, MLXIPL, KMT2E, GATAD2B, ARID1B, STEEP1, NSD1, UPF3B, ALG13, SLC9A7, DOCK7,
RAB39B, TWIST2, PTCHD1, ARX, TUBB, ZNF81, USP27X

UMLS: C1858036
